Organism: Xenopus tropicalis
Source: Alliance of Genome Resources disease annotations
Evidence codes: IEA electronic annotation

Associated genes (3):
- LOC108644461 (ganglioside GM2 activator): implicated via orthology, IEA based on GM2A (Hsa), Gm2a (Mmu)
- LOC116409696 (ganglioside GM2 activator-like): implicated via orthology, IEA based on GM2A (Hsa), Gm2a (Mmu)
- gm2a (GM2 ganglioside activator): implicated via orthology, IEA based on GM2A (Hsa), Gm2a (Mmu)

Disease: GM2 gangliosidosis, AB variant
A GM2 gangliosidosis that is characterized by normal hexosaminidase A (HEXA) and hexosaminidase B (HEXB) but the inability to form a functional GM2 activator complex.
Identifier: DOID:4795
Synonyms: Activator Deficiency GM2 Gangliosidosis; Activator Deficient Tay Sachs Disease; Activator-Deficient Tay-Sachs Diseases; Gangliosidosis GM2, Type AB; GM2 Activator Deficiencies; GM2 activator deficiency
Parent terms: is a Tay-Sachs disease
